microRNA set: DIAPH1
Species: Homo sapiens
Database: miEAA, NPInter precursor

microRNAs (4):
- hsa-mir-150
- hsa-mir-6807
- hsa-mir-137
- hsa-mir-320a
